Organism: Homo sapiens
Source: DSigDB
Evidence: approved drug, PubChem bioassay activity

Targets (4):
- CHRM5 (cholinergic receptor muscarinic 5)
- CHRM3 (cholinergic receptor muscarinic 3)
- CHRM4 (cholinergic receptor muscarinic 4)
- CHRM1 (cholinergic receptor muscarinic 1)

Compound: DIPHEMANIL METHYLSULFATE
